# Calabro syndrome

Organism: Homo sapiens
Source: Enrichr library Rare Diseases GeneRIF ARCHS4 Predictions
Set type: genes associated with a disease
Resource: https://www.ncbi.nlm.nih.gov/gene/about-generif

Genes (200):
ABL1, AC013461.1, ACTN2, ACTN4, ADAM15, ADCY6, AFM, AMOTL1, ANKRD1, ANKRD52, ARG1, ARHGAP35, ARHGEF12, ASS1, ATP2A2, BLTP2, BMP10, C1R, C1S, C6, C6orf89, CANX, CASQ2, CAST, CDC42BPB,
CERS3, CFH, CFHR2, CKMT2, CLDN1, CLIC4, CLUH, CMYA5, CNOT1, CNOT12, COL18A1, CSRP3, CTNNA1, CTNND1, CYP2C8, CYP2C9, CYP2E1, CYP2J2, DAG1, DES, DLST, DPYS, DSC3, DSP, DVL3,
ECE1, EIF3B, EIF4G1, EPAS1, ESRRA, EXOC6B, EXT1, FAM120A, FAM168B, FHL2, FHOD3, FRMD6, FYCO1, GANAB, GAS6, GBF1, GCN1, GNG12, GPC1, GPR107, GPX2, GTF3C1, H6PD, HAO2, HDGF,
HDLBP, HEG1, HHATL, HNRNPL, HNRNPUL1, HPR, HRC, HSD17B6, HSPB7, HSPB8, HUWE1, ICMT, ILRUN, IPO7, ITGB1, JPH2, JUP, KANK2, KDM5C, KHSRP, KIF13A, KIF1C, KIF5B, LAMA2, LAMB2,
LAMC1, LDB3, LIMA1, LMNB2, LMO7, LRRC59, MAP3K6, MAP4, MFN2, MLEC, MMP15, MPRIP, MYBPC3, MYH7, MYL3, MYL9, MYO1B, MYO1C, MYOF, MYOM1, MYOM2, MYOZ2, MYZAP, NDST1, NEK7,
NFE2L1, NKX2-5, NMRK2, NOP9, NPY6RP, OGDH, OSBP, PACSIN3, PALLD, PALM2AKAP2, PERP, PIP5K1A, PKP2, PLCB3, PLN, PON1, POPDC2, PPP1R12B, PRKDC, PRPF8, PRRC2A, RAD23B, RP4-608O15.3, RYR2, SACK1G,
SDC1, SEC16A, SEC61A1, SERPINC1, SETD7, SH3PXD2A, SH3RF2, SLC12A4, SLC20A2, SLC2A2, SLC39A14, SLC39A7, SLC41A1, SLC4A3, SLK, SMG5, SMTN, STRN, STYXL2, SUPT6H, SURF4, SVIL, SYNPO, SYNPO2L, TANC1,
TAOK2, TBX5, TEAD1, THSD4, TM9SF3, TNNC1, TNNI3, TNNT2, TOM1L2, TRIM29, TSPAN9, UBE3C, UBR4, UNC45B, UPF1, VCP, VPS13D, WNK1, XIRP1, YAP1, ZBTB47, ZC3H7B, ZDHHC5, ZFP91, ZNF664
